# DDOST

Organism: Homo sapiens
Source: miEAA, NPInter mature

microRNAs (40):
hsa-miR-1248, hsa-miR-1278, hsa-miR-188-3p, hsa-miR-548t-5p, hsa-miR-93-3p, hsa-miR-526b-3p, hsa-miR-20b-3p, hsa-miR-532-3p, hsa-miR-106b-3p, hsa-miR-4257, hsa-miR-497-3p, hsa-miR-330-3p, hsa-miR-520h, hsa-miR-374b-3p, hsa-miR-548p, hsa-miR-1287-5p, hsa-miR-3163, hsa-miR-4252, hsa-miR-103a-2-5p, hsa-miR-520g-3p, hsa-miR-365b-3p, hsa-miR-324-3p, hsa-miR-365a-3p, hsa-miR-20a-3p, hsa-miR-1260a,
hsa-miR-548c-3p, hsa-miR-3118, hsa-miR-17-3p, hsa-miR-382-3p, hsa-miR-548x-3p, hsa-miR-1260b, hsa-miR-3148, hsa-miR-875-3p, hsa-miR-519d-3p, hsa-miR-134-5p, hsa-miR-3190-5p, hsa-miR-512-3p, hsa-miR-595, hsa-miR-410-3p, hsa-miR-106a-3p
